sacral dorsal root ganglion Nav1.7 neuron, peripheral nervous system
Homo sapiens, Human Reference Atlas ASCT+B tables

Located in: Sacral dorsal root ganglion
Organ: peripheral nervous system
References: Chang (2018) http://dx.doi.org/10.1007/s12264-017-0132-3; Http://dx.doi.org/10.1007/s12264-017-0132-3; Waxman (2014) http://dx.doi.org/10.1038/nn.3602; http://dx.doi.org/10.1038/nn.3602; Li (2018) https://doi.org/10.1523/JNEUROSCI.0899-17.2017

Protein markers (1):
- SCN9A (sodium voltage-gated channel alpha subunit 9)
